Disease: autosomal dominant Emery-Dreifuss muscular dystrophy 5
Species: Caenorhabditis elegans
Database: Alliance of Genome Resources disease annotations
Description: An Emery-Dreifuss muscular dystrophy that has material basis in an autosomal dominant mutation of the SYNE2 gene on chromosome 14q23.2.
Identifier: DOID:0070250
Synonyms: EDMD5; Emery-Dreifuss muscular dystrophy 5; SYNE2-related condition
Parent terms: is a autosomal dominant disease; is a Emery-Dreifuss muscular dystrophy
Evidence codes: IEA electronic annotation

Associated genes (1):
- anc-1 (Calponin-homology (CH) domain-containing protein;KASH domain-containing protein;Nuclear anchorage protein 1): implicated via orthology, IEA based on SYNE2 (Hsa)
